# SMG1 (SMG1 nonsense mediated mRNA decay associated PI3K related kinase)

Organism: Homo sapiens
Source: KEA3, GTEx.coexp library
Content: genes co-expressed with the kinase across GTEx samples

Co-expressed genes (300):
DDI2, PDE6C, ZC3H8, USO1, TAF4, PSMD11, THRAP3, SLC16A10, ZBED6, RBM41, TNNC2, ZNF283, RCOR3, ASB16, ABRAXAS2, YBX3, ZW10, TGS1, GPATCH8, TNKS2, DDX31, ARMC8, SMG1P3, PSMD3, EGLN1,
PUM1, PUS7, ZNF778, AMER1, RORC, CNOT4, CAPN7, HECTD1, OTUD4, GAPVD1, USF3, PATJ, ZBTB43, CREBBP, HOXC10, ANKRD23, WHAMM, AMOTL1, RIF1, SMG1P5, USP45, PEX1, ZNF770, UBN2, USP7,
HUWE1, ZNF623, NODAL, ITIH6, ZC3H11A, RAPSN, CDK5RAP1, TUBGCP4, ABCA5, NUP153, FEM1B, CLTCL1, FOXJ2, USP19, PLAA, TMEM233, CLIP4, ABLIM2, ZNF530, ZNF543, SNHG21, CSNK2A1, GTF3C4, EIF2B5, UCP3,
RPAP2, GOLGA4, REV1, NEU3, ECPAS, ZNF420, LINGO4, MCM3AP, CEBPZ, TEX10, SHPRH, SESN1, ZNF343, TRIM63, ICE1, NRG2, SPTB, TCERG1, IP6K3, RAB12, OPTN, GCN1, CACNG1, PRKAB2, PAX3,
RFX7, CDH15, EYA4, FAN1, MCM3AP-AS1, ATF1, ZRANB1, CECR2, KLHL40, MAP4K3, AP4E1, HIF1AN, SLC38A1, RRP15, NACA, ZCCHC8, RAD23B, OBSCN, PYGO1, INO80D, FOXN3, KRR1, FHL3, PYGM, DHX36,
NSD1, ZNF507, FOXJ3, RYR1, NR2C2, RPS6KB1, CHERP, FHIP1A, CNOT2, NAA25, TRIM32, CNKSR1, NCOR1, SPEN, NCOA6, SETD6, VPS36, ZNF593, SETD2, RPRD2, MED14, DHX29, USP13, ATOSA, ZNF383,
LINC02541, TAS2R5, PITX2, ZNF7, CUL4A, TRIM72, UBR3, MORC3, PCF11, RINT1, USP24, ANKRD17, EXOC8, DOP1A, ACVR2B-AS1, PURB, KANSL2, VN1R1, RPUSD4, NAA50, MYOZ1, BIRC6, MAPK12, TUT4, MYBPC1,
NAA30, MYF6, KCNJ11, PALB2, SNRNP48, XRN1, RALGAPB, TTC21B, ZBTB35, JPH1, BEST3, SMAD4, PCNT, RRN3, ATG16L1, SMTNL2, PPTC7, TACC2, DDX46, MCU, FYTTD1, NAF1, BMS1, CLASP1, FAM133B,
DYRK1A, MRLN, CUL5, SIX4, IDE, KLHL28, MIOS, SLC22A5, CHD9, ATAD2B, INO80, KLHL41, ZNF774, SMAD1, ZNF550, KLHL30, ABCC5, RIC1, TRIM7, TTN, BDP1, TNNI2, STX17, ERCC6, TRMT44,
ZCCHC4, CMYA5, PRP4K, WAPL, NFX1, NGDN, ZBTB44, PTPN3, KPNA6, NIPBL, LINC01996, MYO18A, ZNF776, STAC3, UBE4A, AFG2B, NOL11, NOM1, ZNF17, PRPF39, EIF3A, TSR1, ASH1L, OSBPL6, PM20D2,
PVRIG, SART3, JSRP1, ZNF134, CHD7, DCAF8, PRDM10, RORA, ZNF197, PAXIP1, TBX15, NEB, MED13, GTF2IRD1, SP4, RMND5A, RC3H1, NEDD4, LRRC47, SLC29A2, FBXO28, SLC7A6, UBAC1, MKNK2, CELF1,
TSTD2, SKIC3, ARID1B, ZNF16, MAP2K7, ABCF1, KCNJ12, POLR3E, CLIP1, CNBP, KMT2C, GCFC2, ZBTB11, MAP3K4, NOP14, KPNA1, MCPH1, CHMP1B, ZFYVE26, ANKRD12, GPATCH1, L2HGDH, CASP8AP2, UBE3A, UBFD1
